# increased eccrine gland number

Organism: Mus musculus
Source: Mouse Genome Informatics, Mammalian Phenotype annotations of single-gene genotypes

greater than normal numbers of the coiled tubular glands situated on the digits and footpads of the paws of rodents, and both in the histologically thick skin of the palmar and plantar surfaces and in the thin skin that covers most of the rest of the body in humans; in mice these are the only sweat glands present

Genes whose perturbation gives this phenotype (1):
- Edar (ectodysplasin-A receptor): Edar<tm1.1Bamo>/Edar<tm1.1Bamo> PMID:23415220; Edar<tm1.1Bamo>/Edar<+> PMID:23415220; Edar<dl-J>/Edar<tm1.1Bamo> PMID:23415220

Identifier: MP:0013457
Synonyms: supernumerary eccrine glands
Parent terms: is a abnormal eccrine gland number
